Hemolytic anemia due to red cell pyruvate kinase deficiency ORPHA:766
Homo sapiens, Enrichr library Orphanet Augmented 2021

Set type: genes associated with a disease
Resource: http://www.orphadata.org/

Genes (101):
- A1CF (APOBEC1 complementation factor)
- ABCG5 (ATP binding cassette subfamily G member 5)
- ABCG8 (ATP binding cassette subfamily G member 8)
- ACOT12 (acyl-CoA thioesterase 12)
- ADH6 (alcohol dehydrogenase 6 (class V))
- AFM (afamin)
- AGXT2 (alanine--glyoxylate aminotransferase 2)
- AHSG (alpha 2-HS glycoprotein)
- ALB (albumin)
- ALDOB (aldolase, fructose-bisphosphate B)
- AMBP (alpha-1-microglobulin/bikunin precursor)
- APCS (amyloid P component, serum)
- APOA1 (apolipoprotein A1)
- APOA2 (apolipoprotein A2)
- APOA4 (apolipoprotein A4)
- APOA5 (apolipoprotein A5)
- APOB (apolipoprotein B)
- APOC1 (apolipoprotein C1)
- APOC3 (apolipoprotein C3)
- APOH (apolipoprotein H)
- BHMT (betaine--homocysteine S-methyltransferase)
- C3P1 (complement 3 precursor pseudogene)
- C8A (complement C8 alpha chain)
- C8B (complement C8 beta chain)
- CFHR2 (complement factor H related 2)
- CFHR4 (complement factor H related 4)
- CFHR5 (complement factor H related 5)
- CPB2 (carboxypeptidase B2)
- CPN1 (carboxypeptidase N subunit 1)
- CREB3L3 (cAMP responsive element binding protein 3 like 3)
- CYP3A4 (cytochrome P450 family 3 subfamily A member 4)
- CYP4F2 (cytochrome P450 family 4 subfamily F member 2)
- ENPP7 (ectonucleotide pyrophosphatase/phosphodiesterase 7)
- F11 (coagulation factor XI)
- F13B (coagulation factor XIII B chain)
- F2 (coagulation factor II, thrombin)
- F7 (coagulation factor VII)
- F9 (coagulation factor IX)
- FABP1 (fatty acid binding protein 1)
- FETUB (fetuin B)
- FGA (fibrinogen alpha chain)
- FGB (fibrinogen beta chain)
- FGG (fibrinogen gamma chain)
- FGL1 (fibrinogen like 1)
- FOXA3 (forkhead box A3)
- FTCD (formimidoyltransferase cyclodeaminase)
- G6PC1 (glucose-6-phosphatase catalytic subunit 1)
- GBA3 (glucosylceramidase beta 3 (gene/pseudogene))
- GC (GC vitamin D binding protein)
- GDF2 (growth differentiation factor 2)
- GLOD5 (glyoxalase domain containing 5)
- HAO1 (hydroxyacid oxidase 1)
- HAO2 (hydroxyacid oxidase 2)
- HNF4A (hepatocyte nuclear factor 4 alpha)
- INHBC (inhibin subunit beta C)
- KNG1 (kininogen 1)
- MAT1A (methionine adenosyltransferase 1A)
- MBL2 (mannose binding lectin 2)
- MOGAT2 (monoacylglycerol O-acyltransferase 2)
- MTTP (microsomal triglyceride transfer protein)
- NAT8 (N-acetyltransferase 8 (putative))
- NPC1L1 (NPC1 like intracellular cholesterol transporter 1)
- NR0B2 (nuclear receptor subfamily 0 group B member 2)
- NR1H4 (nuclear receptor subfamily 1 group H member 4)
- NR1I2 (nuclear receptor subfamily 1 group I member 2)
- OIT3 (oncoprotein induced transcript 3)
- OTC (ornithine transcarbamylase)
- PAH (phenylalanine hydroxylase)
- PCK1 (phosphoenolpyruvate carboxykinase 1)
- PKLR (pyruvate kinase L/R)
- PLA2G12B (phospholipase A2 group XIIB)
- PRAP1 (proline rich acidic protein 1)
- PRODH2 (proline dehydrogenase 2)
- SERPINA11 (serpin family A member 11)
- SERPINA4 (serpin family A member 4)
- SERPINA6 (serpin family A member 6)
- SERPINA7 (serpin family A member 7)
- SERPINC1 (serpin family C member 1)
- SLC17A1 (solute carrier family 17 member 1)
- SLC17A2 (solute carrier family 17 member 2)
- SLC17A4 (solute carrier family 17 member 4)
- SLC22A7 (solute carrier family 22 member 7)
- SLC25A47 (solute carrier family 25 member 47)
- SLC28A1 (solute carrier family 28 member 1)
- SLC2A2 (solute carrier family 2 member 2)
- SLC30A10 (solute carrier family 30 member 10)
- SLC39A5 (solute carrier family 39 member 5)
- SLC6A19 (solute carrier family 6 member 19)
- SMLR1 (small leucine rich protein 1)
- TFR2 (transferrin receptor 2)
- TM4SF5 (transmembrane 4 L six family member 5)
- TMEM82 (transmembrane protein 82)
- TRIM15 (tripartite motif containing 15)
- TTR (transthyretin)
- UGT1A9 (UDP glucuronosyltransferase family 1 member A9)
- UGT2A3 (UDP glucuronosyltransferase family 2 member A3)
- UGT2B10 (UDP glucuronosyltransferase family 2 member B10)
- UGT2B27P (UDP glucuronosyltransferase family 2 member B27, pseudogene)
- UGT2B7 (UDP glucuronosyltransferase family 2 member B7)
- UNC93A (unc-93 homolog A)
- UROC1 (urocanate hydratase 1)
